microRNA set: ZNF317
Species: Homo sapiens
Database: miEAA, miRTarBase mature

microRNAs (99):
hsa-miR-301b-3p, hsa-miR-4522, hsa-miR-6753-3p, hsa-miR-3689c, hsa-miR-3666, hsa-miR-520a-3p, hsa-miR-130a-3p, hsa-miR-372-3p, hsa-miR-3689b-3p, hsa-miR-508-5p, hsa-miR-25-3p, hsa-miR-616-5p, hsa-miR-6849-3p, hsa-miR-6785-5p, hsa-miR-4327, hsa-miR-6511a-5p, hsa-miR-363-3p, hsa-miR-5197-5p, hsa-miR-3928-3p, hsa-miR-1205, hsa-miR-6776-5p, hsa-miR-6883-5p, hsa-miR-7703, hsa-let-7b-5p, hsa-miR-3915,
hsa-miR-30b-3p, hsa-miR-4768-3p, hsa-miR-1292-3p, hsa-miR-7107-3p, hsa-miR-520c-3p, hsa-miR-6811-5p, hsa-miR-6788-5p, hsa-miR-373-5p, hsa-miR-1305, hsa-miR-32-5p, hsa-miR-371b-5p, hsa-miR-1224-5p, hsa-miR-3612, hsa-miR-4714-3p, hsa-miR-4325, hsa-miR-449c-5p, hsa-miR-766-3p, hsa-miR-3613-3p, hsa-miR-4728-5p, hsa-miR-6499-3p, hsa-miR-302a-3p, hsa-miR-2682-5p, hsa-miR-6720-5p, hsa-miR-6779-5p, hsa-miR-6511b-5p,
hsa-miR-302d-3p, hsa-miR-887-5p, hsa-miR-6807-3p, hsa-miR-940, hsa-miR-130b-3p, hsa-miR-520b-3p, hsa-miR-6076, hsa-miR-367-3p, hsa-miR-6742-3p, hsa-miR-4537, hsa-miR-6512-3p, hsa-miR-519a-3p, hsa-miR-455-3p, hsa-miR-149-3p, hsa-miR-217-5p, hsa-miR-302c-3p, hsa-miR-6516-5p, hsa-miR-650, hsa-miR-519c-3p, hsa-miR-661, hsa-miR-302b-3p, hsa-miR-6797-3p, hsa-miR-218-5p, hsa-miR-6799-5p, hsa-miR-30c-2-3p,
hsa-miR-3689a-3p, hsa-miR-1273h-5p, hsa-miR-454-3p, hsa-miR-6780a-5p, hsa-miR-193b-3p, hsa-miR-302e, hsa-miR-301a-3p, hsa-miR-5002-3p, hsa-miR-6808-5p, hsa-miR-92a-3p, hsa-miR-520d-3p, hsa-miR-4295, hsa-miR-34b-5p, hsa-miR-1910-3p, hsa-miR-7106-5p, hsa-miR-373-3p, hsa-miR-92b-3p, hsa-miR-5001-3p, hsa-miR-519b-3p, hsa-miR-24-3p, hsa-miR-30c-1-3p, hsa-miR-520e-3p, hsa-miR-3622b-5p, hsa-miR-6893-5p
